# KLHDC8B

Organism: Homo sapiens
Source: miEAA, miRTarBase mature

microRNAs (28):
hsa-let-7c-5p hsa-miR-1294 hsa-miR-146b-3p hsa-let-7f-5p hsa-let-7a-5p hsa-miR-196a-5p hsa-miR-4476 hsa-let-7b-5p hsa-miR-375-3p hsa-miR-4316 hsa-miR-6755-5p hsa-miR-98-5p hsa-miR-6779-3p hsa-let-7g-5p hsa-miR-6876-5p hsa-let-7d-5p hsa-let-7e-5p hsa-miR-4677-3p hsa-miR-8065 hsa-miR-196b-5p hsa-miR-3927-3p hsa-miR-202-3p hsa-miR-6841-5p hsa-miR-6831-5p hsa-miR-4458
hsa-miR-6856-3p hsa-let-7i-5p hsa-miR-4500
